# guanine metabolic process

Organism: Aspergillus nidulans FGSC A4
Source: Gene Ontology annotations
Aspect: biological process
Evidence codes: IEA electronic annotation

The chemical reactions and pathways involving guanine, 2-amino-6-hydroxypurine, a purine that is one of the five main bases found in nucleic acids and a component of a number of phosphorylated guanosine derivatives whose metabolic or regulatory functions are important.

Genes annotated directly (2):
- ANIA_06815 (putative guanine deaminase): involved in, IEA
- ANIA_10903 (chlorohydrolase family protein): involved in, IEA

Identifier: GO:0046098
Synonyms: guanine metabolism
Parent terms: is a purine nucleobase metabolic process
Child terms with annotated genes: guanine catabolic process (2)
